Organism: Homo sapiens
Source: Gene Ontology annotations
Aspect: biological process
Evidence codes: IEA electronic annotation; IMP mutant phenotype

Genes annotated directly (1):
- APOE (apolipoprotein E): involved in, IMP PMID:23676495; IEA

Further genes annotated to more specific terms (4):
- APOC1 (apolipoprotein C1)
- APOC2 (apolipoprotein C2)
- APOC3 (apolipoprotein C3)
- LIPC (lipase C, hepatic type)

GO term: triglyceride-rich lipoprotein particle clearance
The process in which a triglyceride-rich lipoprotein particle is removed from the blood via receptor-mediated endocytosis and its constituent parts degraded.
Identifier: GO:0071830
Parent terms: is a plasma lipoprotein particle clearance
Child terms with annotated genes: chylomicron remnant clearance (5); intermediate-density lipoprotein particle clearance (1)
